# regulation of lipid transport (GO:0032368)

Organism: Drosophila melanogaster
Source: FlyEnrichr library GO Biological Process GeneRIF Predicted zscore
Set type: genes predicted for the term from their co-expression with genes already linked to it

Genes (34):
Als2 AP-1gamma Ask1 Brf bsf CG3632 Csk Cul4 Cyfip Dark Exo84 Fak Hem Khc l(2)gd1 Madm mib1 Mkk4 mop Opa1 Pat1 pds5 pes Pi3K92E RecQ5
S1P Sara SCAR Sec15 Sec6 SMC1 Tak1 mTor trc
